ZBTB40 (zinc finger and BTB domain containing 40)
Homo sapiens, DoRothEA, low-confidence levels D and E

Confidence scale: A (highest, curated) to E (lowest, predicted from motifs or co-expression)

Confidence E, positive mode of regulation (363):
ABCC10, ABCC2, ACIN1, ADCY6, AGAP1, AGO1, AKAP8, ALG12, ANAPC2, ANAPC5, ANKFY1, ANKHD1-EIF4EBP3, ANKLE1, ANKRD11, ANKRD49, ANKRD52, AP4M1, ARHGEF11, ARID3B, ARIH2, ASB1, ASB16, ASXL1, ATG16L1, ATP13A1,
BAZ1B, BAZ2A, BRAT1, BRD8, BRD9, BRPF3, BTBD7, C1orf174, C2CD2L, CAD, CAMK2G, CASC3, CCDC142, CCDC93, CCDC9B, CDAN1, CDK13, CDK5RAP1, CDK5RAP2, CELSR3, CEP250, CFAP44, CHD2, CHD8, CHMP7,
CIAO1, CLCN6, CLCN7, CMTR1, COG1, COG2, COG8, CREBBP, CRTC1, CTNS, CUL9, CYB561D1, CYB5R5, DCAF8, DDX42, DENND4B, DEPDC5, DGCR8, DHX16, DHX35, DHX38, DIDO1, DIS3L, DMAP1, DNAJC9,
DNMT3A, DRC3, DROSHA, DVL3, DYNC1LI2, EDRF1, EHMT1, EP300, EP400, ERCC3, ESR2, EWSR1, EXO5, EXOC3, EXTL3, FAM168A, FAM193A, FBH1, FBXL19, FBXO41, FCSK, FIZ1, FKBP15, FLII, FNBP4,
FTSJ3, FYRD1, GBA2, GBF1, GCN1, GIGYF1, GIGYF2, GOLGA1, GOLGB1, GON4L, GORASP1, GPAT4, GPATCH8, GTF2IRD2, GTF3C1, GTF3C2, HEATR5B, HECTD3, HECTD4, HERC1, HERC2, HEXIM1, HIF1AN, HNRNPC, HNRNPH1,
HTT, IFT172, IKBKB, IKZF4, INCENP, INPPL1, INTS6L, INTS9, IPO13, IPO9, IQCE, IRF4, JADE2, JRK, KANSL3, KATNIP, KDM2A, KDM3B, KHNYN, KIAA0513, KMT2D, KRTCAP2, LASP1NB, LIMD1, LINC02693,
LRRK1, LTO1, LY6G5B, MADD, MAN2A2, MAPKBP1, MASP2, MAU2, MAVS, MCM3AP, MCM7, MCOLN1, MDC1, MED12, MEGF8, METTL17, MGA, MMS19, MSL3, MTMR1, MTMR3, MTMR4, MTRF1, MYSM1, N4BP1,
NAA40, NBPF11, NBPF12, NBPF20, NCAPD2, NCAPD3, NCOA5, NEURL4, NF2, NFATC2IP, NFE2L3, NFIL3, NFRKB, NME6, NME9, NOL9, NOP9, NR2C2, NRF1, NSD1, NUMA1, NUP214, NXF1, OGFOD2, ORMDL1,
P2RX5-TAX1BP3, PACS2, PAN2, PANK4, PBX2, PCNT, PCSK7, PDPK1, PDPR, PHAF1, PHF12, PHF8, PI4KA, PIAS3, PIGG, PIP4K2B, PNPLA6, POLE, POLG, POLR3A, POMT1, POMT2, PPIL2, PPM1F, PPP6R1,
PPP6R2, PRDM10, PRDM11, PRDM15, PRPF38B, PRPF8, PRR12, PRRC2B, QRICH1, RABL2B, RAD54L2, RANBP3, RBM26, RBM28, RBM33, RBM4B, RDH5, RFX5, RNF123, RNF213, RNF216, RNF220, RNFT1, RPAP2, RTEL1,
RUBCN, RXRB, SAP30L, SAXO6, SBF1, SEC24C, SETD1A, SETD1B, SETD6, SETDB1, SF3B1, SFSWAP, SIN3B, SLC35E2A, SLC35E2B, SLC7A6, SLTM, SLX4, SMARCC2, SMARCD1, SMCR8, SMG5, SMPD4, SNRNP200, SNX15,
SOCS7, SON, SPEN, SRCAP, SREK1, SRRM2, SRSF11, STAG3, STAT2, STIMATE, STIMATE-MUSTN1, STK11IP, STK36, STRADA, STRIP1, SUGP2, SZT2, TAF6, TAF6L, TAF8, TAOK2, TBC1D13, TCHP, TENT4A, TEPSIN,
TEX261, THOC2, TJAP1, TNPO2, TNRC18, TNRC6A, TNRC6B, TPCN1, TPR, TRIM56, TRIM68, TRIO, TRRAP, TSC1, TSC2, TTC31, TUBGCP3, TUBGCP6, TYK2, UBP1, UBR4, UCP3, USP19, USP21, USP24,
USP48, VMAC, VPS11, VPS39, VPS45, VPS52, WDR55, WDR6, WRAP73, YLPM1, ZC3H11A, ZC3H7B, ZFAT, ZFYVE26, ZMYM3, ZNF142, ZNF316, ZNF318, ZNF335, ZNF33A, ZNF384, ZNF45, ZNF512B, ZNF589, ZNF592,
ZNF618, ZNF641, ZNF646, ZNF687, ZNF70, ZNF740, ZNF783, ZNF831, ZNF879, ZSCAN29, ZSWIM8, ZXDC, ZZEF1
